microRNA set: positive regulation of heterotypic cell-cell adhesion
Species: Homo sapiens
Database: miEAA, miRPathDB GO Biological process mature

microRNAs (3):
hsa-miR-29b-3p, hsa-miR-34a-5p, hsa-miR-29a-3p
